Disease: Revesz syndrome
Species: Homo sapiens
Database: GenCC gene-disease validity submissions
Identifier: MONDO:0009990

Genes (1):
- TINF2 (TERF1 interacting nuclear factor 2): supportive (autosomal dominant, Orphanet) PMID:18252230 PMID:21477109; strong (autosomal dominant, PanelApp Australia) PMID:18252230 PMID:18669893; definitive (autosomal dominant, G2P) PMID:18252230
